microRNA set: Ppp1r7
Species: Mus musculus
Database: miEAA, miRTarBase mature

microRNAs (1):
- mmu-miR-3087-3p
